Organism: Homo sapiens
Source: Harmonizome dataset ChEA Transcription Factor Targets
Set type: transcription factor
Association: target gene-transcription factor associations from low-throughput or high-throughput transcription factor functional studies
Measurement: association by data aggregation

Genes (855):
ABCB8, ABHD6, ADAM10, ADAMTS1, ADAMTS19, ADAMTS2, ADAMTS5, ADCY8, ADGRA2, ADGRB2, ADM, ADRA1A, ADRA1D, ADRA2B, ADRB1, AGTR2, AIMP1, AJM1, ALCAM, ALDH1A2, ALG11, ALX3, ALX4, ANKIB1, ANKRD13A,
ANKRD33B, ANP32A, ANP32CP, AR, ARG2, ARHGAP20, ARHGAP29, ARMC6, ARX, ASB3, ASCL1, ATF3, ATG9B, ATOH1, ATOH8, ATP2A2, ATP7B, ATXN1, AVPR1A, B3GALT6, B4GALNT1, B4GALNT2, BACH2, BAIAP2L1, BARHL2,
BARX1, BARX2, BCAN, BCL11A, BCL11B, BCL2L11, BCOR, BDNF, BHLHE22, BHLHE23, BHLHE41, BIN1, BMI1, BMP4, BMP6, BMP7, BNIP3L, BOC, BRD4, BRINP3, C14orf39, C19orf44, C1orf50, C3orf70, C9orf43,
CA11, CA7, CABLES1, CACNA2D3, CACNB2, CACNB3, CADPS2, CALCOCO1, CALN1, CALR3, CAMK2D, CAV1, CBLN2, CBLN4, CBX2, CBX4, CBX8, CCBE1, CCDC12, CCND1, CCND2, CCNI, CCR9, CD14, CD24,
CD44, CDC42EP1, CDC45, CDCA3, CDH11, CDH13, CDH2, CDH22, CDH4, CDH8, CDK14, CDK5R2, CDKN1C, CDKN2C, CDX2, CEBPA, CELF4, CGAS, CHFR, CHRD, CHST15, CHST2, CHST7, CHST8, CIMAP1B,
CITED1, CITED4, CLDN2, CLDN3, CLIC6, CLMP, CLOCK, CLPP, CLSTN1, CNIH3, CNPPD1, CNR1, CNTFR, CNTNAP1, COL12A1, COL19A1, COL27A1, COL2A1, COL4A1, COL4A2, COLEC12, COMP, CORIN, CPNE7, CRABP1,
CREB1, CRHR1, CTDSPL, CTIF, CXCL12, CXCR4, CXXC4, CYP1B1, CYP24A1, CYP26A1, CYP27B1, DACH1, DBX1, DCC, DGAT2, DHCR24, DIO3, DIPK1C, DISC1, DKK2, DLL1, DLL4, DLX1, DLX2, DLX3,
DMBX1, DMRT1, DMRT2, DMRT3, DMRTA1, DMRTA2, DNAJA3, DNAJA4, DNAJC22, DPF3, DTX3L, DUOXA2, DUSP4, EBF1, EBF2, EBF3, ECPAS, EDIL3, EEF1D, EFHD1, EFNA5, EFNB2, EGR2, EGR3, EGR4,
EID1, EIF3D, EIF5, ELFN1, EN1, EN2, ENY2, EOMES, EPAS1, EPHA5, EPHA7, ERLEC1, ERP29, ESRP1, ESRP2, ESX1, EVA1A, EVX1, EVX2, FAM110C, FBN1, FBN2, FBXL19, FBXO45, FEM1A,
FEV, FEZF2, FFAR4, FGF16, FGF19, FGF3, FGF5, FGF8, FGF9, FGFR2, FGFR3, FHIP2A, FLI1, FLRT2, FLT1, FLT3, FLT4, FOSL2, FOXA1, FOXA2, FOXB2, FOXC1, FOXC2, FOXD1, FOXD4,
FOXE1, FOXE3, FOXF1, FOXF2, FOXG1, FOXL2, FOXP2, FOXQ1, FRAS1, FRAT1, FRZB, FST, FXYD7, FYCO1, FZD1, FZD2, FZD3, FZD4, FZD6, GAB1, GAB2, GABRA1, GABRA4, GABRB1, GAD2,
GADD45G, GALNT12, GALNT17, GAP43, GATA3, GATA4, GATA5, GATA6, GBX2, GDF10, GDF6, GDF7, GDNF, GFRA1, GFRA2, GHSR, GJB2, GMPR2, GNAL, GNGT1, GP5, GPAT3, GPC5, GPHN, GPR108,
GPR50, GPRASP3, GPSM2, GRHL2, GRIA3, GRID1, GRIK2, GRIN2A, GRIP1, GSC, GSC2, GSK3B, GSTO1, GSX1, GSX2, GTF2F1, GTF2IRD2, GTPBP2, HAND1, HAPLN4, HCFC1R1, HDGFL3, HELT, HES5, HES7,
HEY1, HEY2, HHEX, HHIP, HIPK2, HLA-A, HLX, HMBOX1, HMGA1, HMGA2, HMX1, HMX3, HOXA1, HOXA10, HOXA11, HOXA13, HOXA2, HOXA3, HOXA4, HOXA5, HOXA6, HOXA9, HOXB1, HOXB13, HOXB2,
HOXB3, HOXB4, HOXB6, HOXB7, HOXB8, HOXC10, HOXC12, HOXC13, HOXC4, HOXC5, HOXC6, HOXC8, HOXC9, HOXD10, HOXD11, HOXD13, HOXD9, HPCAL4, HPSE, HS3ST1, HS3ST3B1, HSD17B1, HSF4, HSPA1A, HSPA1B,
HSPA1L, HSPA9, HTR1A, HTR1B, HTR6, HTR7, ID3, IFNLR1, IGF2, IGFBP5, IGSF21, IL15RA, INA, INSM1, INTS9, IRF2, IRF5, IRS4, IRX1, IRX2, IRX3, IRX5, ISL1, ISL2, ISLR2,
JPH1, JUN, KATNB1, KAZALD1, KCNA1, KCNA6, KCNAB2, KCNC4, KCNJ2, KCNK12, KCNS3, KCTD8, KIAA0319L, KIF21A, KIF26B, KIRREL1, KIRREL3, KLF2, KLHDC1, KLHL5, KREMEN2, LATS2, LBX1, LEF1, LEPR,
LHX2, LHX5, LHX6, LHX8, LIMCH1, LIPG, LMBRD1, LMF2, LMO1, LMO2, LMX1A, LMX1B, LOC102723903, LOXL3, LRAT, LRATD1, LRATD2, LRBA, LRFN5, LRP8, LRRN1, LRRN4, LRRTM1, MAB21L1, MAB21L2,
MACROD2, MAF1, MAFA, MAFB, MAP3K1, MAP7D1, MAPK14, MARCKS, MATN4, MDGA2, MED29, MEGF11, MEIS1, MERTK, MFSD2A, MKKS, MKX, MLLT3, MLXIPL, MMACHC, MMP16, MNX1, MRPL47, MRPS18B, MSH2,
MSX1, MSX2, MYC, NCBP2, NCDN, NDNF, NDUFB3, NDUFB5, NDUFS8, NEBL, NEDD8, NEFL, NEFM, NEGR1, NELL1, NES, NETO1, NEUROD2, NEUROG1, NEUROG2, NEUROG3, NFATC1, NFIA, NFIL3, NFIX,
NFKBIB, NFYA, NHLH2, NKX1-2, NKX2-2, NKX2-3, NKX2-4, NKX2-5, NKX2-8, NKX3-2, NKX6-1, NKX6-2, NOL4, NPAS2, NPHP4, NPNT, NPR3, NPTX1, NPY, NR2E1, NR2F2, NR6A1, NRN1, NRP1, NRP2,
NTF3, NTN1, NTRK2, NTRK3, NUBP2, NUDCD1, OAF, OARD1, OBI1, OCLN, OLIG1, OLIG2, OLIG3, ONECUT1, ONECUT2, ONECUT3, OPCML, OSR1, OSR2, OTP, OTX1, OTX2, OVOL1, OVOL2, P3H1,
PAF1, PAICS, PAQR9, PARM1, PARP9, PAX1, PAX2, PAX3, PAX5, PAX6, PAX7, PAX8, PAX9, PCDH1, PCDH10, PCDH18, PCDH7, PCDH8, PCDHGA10, PCDHGA11, PCDHGA12, PCDHGA3, PCDHGA8, PCDHGA9, PCDHGB2,
PCDHGB5, PCDHGB6, PCDHGB7, PCDHGC3, PCDHGC4, PCDHGC5, PCSK5, PDGFRA, PDIK1L, PDX1, PEG10, PELI2, PFDN4, PFDN6, PGR, PHF13, PHF6, PHLDA2, PHLDB2, PHOX2A, PHOX2B, PIP5K1C, PITX1, PITX3, PKP1,
PLEKHJ1, PLK5, PLXNA4, PLXNC1, PMAIP1, PODXL, POLE3, POLRMT, POU3F2, POU3F3, POU3F4, POU4F2, POU4F3, PPAT, PPIC, PPM1L, PPP1R10, PPP1R14C, PPP2R2C, PRCC, PRDM16, PRDM8, PRKAG2, PRKCI, PRKG2,
PROK2, PROKR2, PROX1, PRPH, PSMB8, PTGER3, PTGER4, PTGR3, PTH1R, PTPN13, PTPRM, PTPRT, PTPRU, PXDC1, RAB20, RAI2, RANBP10, RAP2C, RAPGEF3, RASGRF1, RAX, RBMX, REL, RELN, REM1,
RFX1, RGL3, RGS10, RGS2, RGS20, RGS7BP, RHEB, RIOK3, RIPK2, RIPK4, RNF150, RNF220, RNF5, ROR2, RTN4RL1, RTN4RL2, RYR2, SAMD5, SCARF2, SDF4, SEL1L3, SEMA3A, SEMA3E, SEMA5B, SEMA6A,
SEMA6D, SERINC2, SERPINE2, SEZ6L, SF3A2, SFRP2, SFRP5, SGCE, SGPP2, SHARPIN, SHC3, SHC4, SHE, SHH, SHOX2, SIDT1, SIM1, SIRT2, SIX1, SIX2, SIX3, SIX6, SKOR1, SLBP, SLC10A7,
SLC16A2, SLC24A2, SLC29A4, SLC30A2, SLC30A3, SLC32A1, SLIT2, SLITRK3, SLX4IP, SMARCA2, SMG7, SMO, SNX24, SNX33, SNX4, SNX9, SOBP, SORCS3, SOWAHB, SOWAHD, SOX11, SOX18, SOX21, SOX3, SOX7,
SOX9, SP1, SP7, SP8, SPAST, SPATS2L, SPON1, SPRED1, SPRY1, SPSB3, SRD5A2, SSTR1, SSTR4, ST13, ST6GAL1, ST8SIA2, ST8SIA3, STK40, STT3A, STXBP6, SUGP2, SUSD6, SVEP1, TACSTD2, TAL1,
TANGO2, TARBP2, TBC1D4, TBCC, TBCK, TBR1, TBX15, TBX18, TBX2, TBX20, TBX3, TBX4, TBX5, TCF21, TDRD6, TEC, TFAP2B, TFAP2C, TFAP2D, TFAP2E, TGFBR1, THBD, THOC1, THOC6, THPO,
TIAM2, TIGD5, TIMM9, TLCD4, TLL1, TLX1, TLX2, TLX3, TMEFF2, TMEM116, TMEM121B, TMEM132E, TMEM163, TMEM178A, TMEM229A, TNFRSF1A, TNFSF9, TNRC18, TOX, TP73, TPM1, TPM2, TRAF4, TRHDE, TRIB2,
TRIL, TRPV4, TRRAP, TSHZ1, TSNAXIP1, TULP1, TWIST2, UBE2J1, UCN, UFD1, UNC13B, UNC5C, UNC5D, UNCX, UQCR10, USP48, USP5, VAV3, VAX1, VAX2, VGLL2, VSX1, VSX2, VWC2, WDFY3,
WDR46, WDR53, WLS, WNT1, WNT16, WNT2B, WNT3, WNT5A, WRAP73, WT1, XPA, ZAR1, ZC3H8, ZC3HAV1, ZDHHC14, ZEB2, ZFPM1, ZFPM2, ZIC1, ZIC2, ZIC4, ZMAT5, ZMIZ1, ZNF263, ZNF467,
ZNF503, ZNF521, ZNF536, ZNRF2, ZNRF4

Gene set: PHC1
polyhomeotic homolog 1 (Drosophila). This gene is a homolog of the Drosophila polyhomeotic gene, which is a member of the Polycomb group of genes. The gene product is a component of a multimeric protein complex that contains EDR2 and the vertebrate Polycomb protein BMH1. The gene product, the EDR2 protein, and the Drosophila polyhomeotic protein share 2 highly conserved domains, named homology domains I and II. These domains are involved in protein-protein interactions and may mediate heterodimerization of the protein encoded by this gene and the EDR2 protein. [provided by RefSeq, Jul 2008] (NCBI Entrez Gene Database, 1911)
Link: http://www.ncbi.nlm.nih.gov/gene/1911
